Organism: Rattus norvegicus
Source: miEAA, GO Annotations indirect mature

microRNAs (10):
- rno-miR-150-5p
- rno-miR-203a-3p
- rno-miR-21-5p
- rno-miR-24-3p
- rno-miR-290
- rno-miR-29a-3p
- rno-miR-29b-3p
- rno-miR-34a-3p
- rno-miR-34a-5p
- rno-miR-350

microRNA set: cellular response to vascular endothelial growth factor stimulus (GO:0035924)
